ZNF714 (Homo sapiens): relations recorded in curated interaction databases

ZNF714 interacts with ARHGAP24 (BioGRID) [PMID 36168627]; CUL3 (BioGRID) [PMID 35563538]; ELAVL1 (BioGRID) [PMID 19322201]; LTBP2 (BioGRID) [PMID 33961781]; LZTR1 (IntAct/BioGRID) [PMID 20211142]; PCBD1 (IntAct/BioGRID) [PMID 20211142]; RPL15 (BioGRID) [PMID 33961781]; RPL27A (BioGRID) [PMID 33961781]; S100B (BioGRID) [PMID 33961781]; VIRMA (BioGRID) [PMID 29507755]; ZNF223 (IntAct/BioGRID) [PMID 28514442, 33961781]; ZNF460 (BioGRID) [PMID 33961781]; ZNF48 (BioGRID) [PMID 33961781]; ZNF550 (IntAct/BioGRID) [PMID 28514442, 33961781].